RNA polymerase III activity (GO:0001056)
Caenorhabditis elegans, WormEnrichr library GO Molecular Function 2018

Set type: genes annotated to a Gene Ontology molecular function

Genes (15):
let-611 M106.7 rpac-19 rpac-40 rpb-10 rpb-12 rpb-5 rpb-6 rpb-8 rpc-1 rpc-11 rpc-2 rpc-25 W06E11.1 W09C3.4
